# nuclear DNA-directed RNA polymerase complex (GO:0055029)

Organism: Caenorhabditis elegans
Source: WormEnrichr library Coexpression Predicted GO Cellular Component 2018
Set type: genes predicted for the term from their co-expression with genes already linked to it

Genes (20):
dnj-23, crn-1, dscc-1, snrp-3, kbp-2, rsp-6, lsm-1, ssup-72, pmlr-1, cyn-11, bud-31, lin-54, mrg-1, sut-6, ska-1, tipn-1, mis-12, apc-11, hel-1, sftb-6
